LINC01719
Homo sapiens, Enrichr library lncHUB lncRNA Co-Expression

Set type: genes whose expression correlates most with the named gene across public RNA-seq samples
Resource: https://amp.pharm.mssm.edu/lnchub/

Genes (100):
ZNF501, TMEFF1, GDPD1, PEX19, ZKSCAN2, DENND5B, TCF12, THNSL1, SLC6A1, MRPS14, ABAT, ATAT1, KLF15, FAM171A2, NEK4, SEPTIN3, ZKSCAN8, ZNF687, TCAIM, LHFPL3, PHYHIPL, FAM8A1, LYSMD1, POGK, CHD7,
ASCC1, SETDB1, GNPAT, MTSS2, GPR137C, NSL1, SMIM13, CLASP2, SDHC, UBQLN4, UBAP2L, ALDH5A1, PRKAB2, PDE4DIP, ZNF454, OSGEPL1, MTMR4, ZNF425, RAP2A, LRRC4C, SRP9, ANGEL2, FZD3, PLPPR1, SOX12,
SLAIN1, RBM8A, MEX3A, CXXC4, ATRN, SYT11, SRGAP3, GRID2, PID1, PIP5K1A, PRR3, CCDC121, GPR173, TMEM169, SALL2, VPS72, USP30, UBXN2B, ATF2, TSLIG2, ZBTB12, NLGN2, ADGRA3, SLC25A44, ZNF843,
LRRC20, GALNT13, ADGRL3, METTL6, DSCAM, CFAP418, ZKSCAN3, GATAD2B, EHMT2, PRTFDC1, MSANTD3-TMEFF1, ZFP1, GAREM2, CAMSAP2, MSI1, FAM168A, RPRD2, VPS52, MAP2, ZDHHC22, LRRTM3, C2orf42, TADA1, IPO9, FADS1
